SC-1
Homo sapiens, Harmonizome dataset Klijn et al., Nat. Biotechnol., 2015 Cell Line Gene Expression Profiles

A immortal mouse embryo-derived cell line cell that has the characteristics: Embryonal cell line derived from wild mouse. Sensitive to leukemia viruses. (Cell Line Ontology, CLO_0050606)

Set type: cell line
Association: gene-cell line associations by differential expression of gene across cell lines
Measurement: gene expression by RNA-seq

High expression (1641):
FAM76B, TAPT1-AS1, LINC02901, ZNF277, EIF1B, RPL9, FBXO33, SMDT1, SNORA7A, TIFA, MCMDC2, MEF2A, EIF3F, AKIRIN2, FBXW4P1, MIR1248, LOC100507306, BBC3, GNAZ, MAPKAPK5-AS1, RPS3A, EPC2, LINC00852, ZNF273, SNORA81,
BBIP1, SPDYE3, BTG1, FAM53C, UBE2D3, WDR38, PARP16, RPLP1, RPS27, DTNBP1, LOC493754, ZCCHC7, SNORA72, SNHG6, RPGRIP1, LOC648771, PCGF5, CNOT6L, SMAD1, CBX3P2, MIR4426, TRIM52-AS1, FAU, DYM, RPL18A,
LOC730257, SIRT1, PLCL2, SNORA2C, MAD2L1, DARS1, SYF2, CISD2, LIN54, RPS8, BCL7A, MIR7-1, RPL34, LOC100287015, RPL5, SNHG12, RSL24D1, TIMM9, STARD7-AS1, LOC440600, RPS7, KTI12, RBMX, RPL10A, MAP1LC3B,
ZNF263, RPS20, HNRNPA1P10, MIR1291, CBX4, BTBD18, LRRC34, RPL29, ZCCHC10, ABT1, ZNF92, DCAF13P3, C15orf61, LOC100507634, LOC100505932, PPM1A, SNORD68, LOC100506548, ZNF586, EEF1B2, HECA, ZNF22, RPS28, CNOT7, RNF138,
SNORA3B, MEF2B, PPP3R1, BORCS8-MEF2B, BORCS7, ZNF639, UBE2B, RBIS, CCT6B, ZCCHC8, GAS5-AS1, WTAP, LOC729162, STIM2, MIR1244-2, PCGF6, PPP2R2D, TMEM248, ESR2, RPL10, NRL, DRAM2, SNHG1, ZNF212, RPS9,
MEX3C, QARS, E2F5, SNORA3A, RPL13AP5, MIR106B, LOC100508408, ZSCAN29, PMAIP1, LOC100507217, KLHL24, PAIP2, LYPLA1, FAM53B, TRAF3IP2-AS1, SENP2, SNHG7, DNAJB9, ARL6IP6, MIR4700, SLC25A38, ADNP2, MZT2A, RPL17, OGFRL1,
ADM2, UBE2D2, C6orf163, CCDC28A, NUS1, IFT57, FLJ44635, SNORA68, RPL7A, ACP1, ZNF430, RPL37A, BCL7B, PPIA, WIPI2, CCDC112, RPS12, UBE2E1, EBAG9, MIR3654, RPLP0, RPS15A, N4BP2, FOXO1, CCNG1,
EIF3E, NACA4P, ZNF10, SLC25A26, TAF7, LOC100507501, ZBTB49, HMGB1, PABPC3, RFXAP, UXT, GAS5, SNHG32, SLC71A3P, NACA2, EPB41L4A-AS1, RGS16, TLK1, ARIH2OS, ICA1L, BCR, TAF1D, NOPCHAP1, ING3, RNGTT,
SRSF8, LSM5, CENPH, RPL7, SNORA4, PRKRA, OIP5-AS1, LOC643387, SNORD58B, PPIL3, RNF144B, ELF2, EIF4H, DMAC2L, CCT6A2P, TRIB3, FBXO15, NDUFAF4, RPL24, RWDD3, OSTC, ZNF138, RPS5, RAMAC, SELENOF,
NOP53, RPL32, MOB4, LYN, TAPT1, UXT-AS1, RPL18, PP2D1, SCAF8, SNORA31, COX7A2L, EIF3L, ANAPC16, ZFAS1, SAMTOR, LARP1B, CCT6A3P, EIF1, STRBP, TAF5, KLHDC2, TMEM268, PAXIP1-AS2, SNTB1, NSMCE3,
TSN, SNRPE, RACK1, ATP5F1EP2, ZNF493, RPS13, PNPLA8, RBM22, DUSP28, ZNF581, VCPKMT, NR1D2, CENPU, ASPHD2, BTF3, LOC374443, RPL36, SUMO1P3, SRSF6, TOMM20L, PDCD4-AS1, RPL22, IDI2, MLLT3, SNORD139,
CBLL1, NOA1, PEX2, LOC643770, EPM2A, POLR2M, NKAPP1, RPL38, EEF1A1, HS2ST1, ZNF548, MCM9, CDT1, LINC-PINT, PMPCB, SNORD21, COMMD2, STMP1, ZBTB2, CCDC59, ZNF543, GAB1, SNHG11, TMEM38A, MIR4707,
USP13, MIR573, SNHG17, TADA2B, RPS11, ZNF275, ZNF777, SNORD12C, PSTK, MTRF1L, ECT2L, YPEL5, ZNF669, LOC100506844, LOC100287497, RIMS3, SHOC2, ZNF721, TSC22D3, SNORA63, PAG1, ADORA2A-AS1, GKAP1, RAD51, RNF138P1,
SP2, RPL27A, KCNK7, C3orf62, IKZF5, ZNF680, YRDC, MIR600, MIR4751, LOC285819, RPS6, A1BG, DNAI7, RPLP2, RPS27A, EIF2D, PLEKHA2, EXOSC9, STX5, PPP3CC, PFDN5, KIAA1143, RMI2, STAG3L4, ZNF174,
TRIAP1, REV1, RBM38, PPP2R5C, RMND5A, SOS2, RPL35A, RPL17-C18orf32, BCL2, METTL25, RPL13, OLMALINC, SNORD24, BRAP, MT-TD, SLC25A6, IGBP1, LRRC70, LIN52, SESN2, SNORD69, PHF10, TBCC, C8orf44, PMS2P1,
MIR600HG, NAP1L1, CAMLG, BACH2, SNORD95, ZNF776, TBC1D1, ZFP69, BCOR, MIR616, SNORD14A, RGS2, ZHX2, IQCH-AS1, DHRSX, TMEM18, LOC339666, ZNF367, ZNF800, ZNHIT3, CGGBP1, MID1IP1, GABPA, ZNF107, MT-TT,
RNF13, VPS37D, CD72, TNFAIP8, ZNF394, RAG2, PXMP2, SMIM26, RNF122, LOC285074, INHBE, SIMC1, EIF3H, LOC256880, SNHG5, MPST, NFATC1, MIR93, SNORD18B, ZBTB10, TMEM170B, DCK, RPS10, ARL5A, FGF7P3,
RASSF1, CDC25A, HELQ, SKIL, ZNF26, C16orf86, CRBN, TOMM7, REM2, MYLIP, DYRK1A, MOB2, RHBDD1, SNORA69, CARD8-AS1, CRAMP1, ZDHHC2, NFYB, SP4, SNHG8, GCSH, UQCRHL, SNORA75, EPC1, DPH5,
SNHG33, ZNF100, ARPC5L, TZMP1, PCBP1-AS1, AOX2P, SNX31, LOC389906, MASP2, MIR1244-1, RPL31, PPFIBP2, RAG1, SNORA52, RCHY1, CDKN2AIP, CUL3, GEMIN7, RAB33B, SHLD1, CHCHD7, LINC00641, TBL1XR1, CREBRF, ADM5,
PPP1CC, ALDH5A1, CSGALNACT2, CPSF4L, MIR1279, KCNMB3, TFDP2, PPP6C, DBF4, NRF1, USP16, VPS4B, ATP8A1, CCNB1IP1, ZNF675, RNASEH2B, DNAJC19, RPL35, ZBTB44, SEC11A, ISCA1, ZNF527, UBXN1, AIMP1, CDCA5,
OSR2, ANKRD49, MFNG, VAMP4, DDX50, HLA-DMB, CCNT2-AS1, ZNF550, RPS16, MAP3K1, ARRDC2, ERCC8, KLF10, ZBTB26, RP9, NIPA2, MIR423, CCNI, MED30, ZNF136, SP3, PNRC1, HLA-DMA, SDHAF3, UBE2J1,
ATF4, ZNF547, PPTC7, MT-TS1, TRAPPC13, MIR4680, ZFAND1, CBFB, YBEY, ZNF91, TXNL1, SMAP1, MIR3153, LOC100507599, RPS19, LOC100505549, SREK1IP1, INTS10, SRSF5, PCNP, ATF3, LOC100289511, XPA, LOC100506083, EIF3D,
SNORA66, RPS29, TMEM243, JMJD1C, H3-3A, PPP2R3B, DCLRE1C, SNORD18C, LOC100289092, LOC554249, C1orf52, RPL11, FAM228B, MT-TG, WDR48, EEF1E1, GPR146, MCPH1, SLU7, LOC341056, LOC100653061, GLCCI1, UBIAD1, RPL30, EIF1AX,
LOC728743, LOC441242, ZNF34, N4BP3, NSRP1, LOC100093631, RAB28, RFC3, PRKCE, EBLN3P, EIF2A, SNORA41, DNAJC18, PKD2L2, B3GAT2, LOC728752, SNORA27, CEP63, ATP23, MYNN, EIPR1, MT-TR, LOC100506538, CCDC163, ACVR2B,
SERINC4, BTG2, MBTD1, LOC100506302, RPL19P12, RAD17, DAZAP1, STAG3L2, SYNE3, MT-TW, ZNF195, MRPL48, LOC100652897, HNRNPDL, MT-TI, APRG1, RPSA, RNF41, IQCB1, TIGD1, CEP120, RPL39, RBM3, SLC25A33, TAF9,
CCDC192, LOC100506473, ZNF227, MT-TN, PPP2R3C, CEP68, SLC35E3, MND1, SLC35D1, SUMO2, ZNF211, DNAJB7, UBE2E2, KANK3, KBTBD2, PIGH, MIR1226, PTRHD1, YEATS4, RPA3, EIF4B, DKFZP586I1420, TANK, NSA2, JADE1,
FAM107B, ATF5, ST13, BCL2L11, CCDC73, MAP1LC3B2, PELI1, ZFAND2A, RNF139, QRSL1, SPMIP4, RPL12, SNORD51, MTMR10, NACA, PHB2, LOC100289098, PIK3CA, ZCCHC3, FAM120A2P, PMS2P2, KGD4, PIERCE2, GNA13, PRPSAP1,
SPDYA, APOBEC2, ANAPC10, SUMO1, ELF1, TRAPPC2B, RPL6, AMHR2, HIGD2A, NPIPA3, NATD1, HAUS4, PPP4R3A, PMS2CL, MRPL54, GABPB1-IT1, UFM1, TIMM23B, USP42, YPEL2, TMEM128, LOC100291105, ATP11B, SRP19, ZNF836,
BNIP2, ZNF655, CIRBP, LOC400099, MGC16275, OARD1, POLR2D, PHYH, SNORA53, TPD52, ADORA2A, UBALD2, PSPH, LSM8, MCCD1, ATP5MJ, ATF1, HDAC9, CRSP8P, LSM14A, DORIP1, RPS25, PPM1B, KMT5A, IRAK1BP1,
C9orf85, TBCCD1, GRPEL2, LOC649330, CHCHD2, TAS2R68P, PTBP2, PRDM15, RC3H1, BTBD1, PRDM2, RBM39, RHCE, ING2, FAM117B, CD83, DIP2C, CCDC69, CLGN, MTHFD2L, ANKRA2, SNORD46, SMIM8, KDM1B, RPL27,
SBDS, THAP9, FBXL12, RRM2, ZRANB1, SNX30, ERICH6, SEC62, CPSF4, IFT20, PIH1D2, LAMB2P1, HNRNPCL1, SSBP2, ST6GALNAC4, PRMT6, COG3, LOC100133091, SFT2D3, TP53TG5, TPT1, AGO4, HINT1, MT-TQ, ZNF681,
MAP2K5, SUZ12, RPS10-NUDT3, PMS2P4, RAPGEF1, TAS2R14, PI4K2B, SF1, RIOX2, ENKD1, HNRNPA3, TATDN2, LANCL2, MIER3, LOC390806, RPL14, SNORD36B, ZNF266, SRSF3, POLR1D, CIRSR, GLIDR, CEBPG, ALPK1, ZNF487,
RNF32, H3C2, HINT3, RBM15B, BLOC1S2, ROR1, AGPAT5, RPS3, CNTF, MPLKIP, ERP29, SLC26A5, DCP1A, PLAGL2, CEP95, PITPNM2, CENPQ, NFKBIB, YTHDF2, UTP23, ETF1, POMZP3, CRYGS, MIER1, RPL3,
ATP6V0A2, SLC9B1, RPS4X, TCEANC, RPL15, HESX1, GABPB1, CCDC122, IMPA1, TXNL4B, TATDN3, TMEM216, ZBTB21, CHIC2, YAF2, PDCD4, TCF4, CDNF, ARID1B, TOPBP1, ANAPC13, EIF3M, FOXP1, NGDN, ST6GAL1,
SKOR1, FBXO5, LUC7L2, ASNSD1, SLC43A1, SERP1, PMF1, RELL1, DR1, AKAP17A, ETS1, WEE1, ZNF33B, ABCB10, MT-TA, SNORD98, TP53INP1, SEC61G, TSEN15, ATP2B1-AS1, PTDSS1, PHLPP1, KBTBD8, DNAJC2, SNORD14B,
NARF, TMEM209, TAF1A-AS1, LOC642441, E2F2, ZNF433, NPPA, MSL2, TTC16, C12orf57, COA1, SGPP1, NKAPD1, GOT1, C16orf46, CD37, SMIM20, WASF2, AMIGO3, MIR4639, TCF3, CREG1, CIAO2A, JUND, LETMD1,
TPI1P2, OXA1L, ARIH2, SNORD4A, MOB1B, BCLAF1, LINC00938, SLC9B2, RPL19, ZNF567, LOC100129148, UQCC6, ZSCAN25, SUZ12P1, METTL21A, CD81, CXCR5, KLHL15, GNRHR2, GZF1, CD22, CATSPERH, PRKAR2B, SS18L2, TTC32,
SNHG19, CMC4, USP22, CEP57, FMC1, INTS15, SERPINE3, RNF185, RNF5P1, SLC12A2-DT, EIF4E, GK, MED4, CGRRF1, FAF1, GTF2A2, NRBF2, DNAJC12, EIF2AK3, ZNF585A, PPP1R8, ABRAXAS1, SPCS3, TMEM183A, PPP1R2,
STKLD1, AP1AR, MDS2, SNORD32A, FUT2BP, POLR2J, NANOS1, EIF3J-DT, DSCC1, PAQR3, SLBP, USP38, MRM2, SRP9, ZBED3-AS1, LOC100134091, FRAT1, DICER1-AS1, DIMT1, YJU2, RPL13A, FAN1, PAXIP1, PCF11, MZT1,
GMNN, ZSCAN32, ZNF766, DCTN2, SNORD25, POT1, SCARNA10, MYO1H, SYCE1L, DXO, TERF1, FOXN3, KPNA5, GCSAM, RAPGEF5, BCL6, MIR1909, USP30, KCTD6, LINC01003, TBC1D31, ZXDB, ZDBF2, TMEM222, ITGB3BP,
FAM133B, ASB14, ZNF93, MIR3198-2, SLC39A9, WDR41, ALKBH7, SNORD18A, CFAP206, RPL21, PARP11, RIC1, GPBP1, DDT, LOC439994, C4orf46, UQCC4, DUS4L, NR3C1, HLA-DOB, LOC100506114, RBM17, ASF1B, LOC100505942, KDSR,
ZFP69B, CRYBG3, ZKSCAN2, GON7, NSMCE2, MIR4741, TSPAN33, SNU13, ACP4, LOC100132352, ZNF614, SEPSECS-DT, DENND10P1, SNORA5C, ZNF706, SNORA70, LOC100506753, DPY19L1P1, ZNF805, N4BP2L2-IT2, FAM53A, SND1, TUBA8, SH3TC1, TLK2,
LRRC37BP1, ZKSCAN5, ZNF85, RNF113A, BFSP2, PMF1-BGLAP, DNAJC27, NUP42, RBM23, MTCP1, MIR4292, POC1A, C15orf62, PMM1, DIABLO, SINHCAF, THAP12, ZNF410, RAD51B, MCUB, NFKBID, MED10, TGFBR1, BUD31, ADAM1A,
ZNF253, SNORA44, MIR3620, TERF2IP, SECISBP2, RBM15, IL4I1, HERPUD2, CFAP70, LOC100507250, SNRPF, GLRX5, ZBTB24, CNOT11, PRKAB1, ERH, CENPM, MTHFD1L, C1D, LINC00662, TXN2, LAMTOR4, CLEC2D, EML6, NXT1,
DDTL, DDIT3, BLOC1S4, RAB5A, CPSF3, GPLD1, ZNF852, RALGPS2, LOC100289361, C17orf75, SLC2A5, HAUS2, H2AC20, CBX3, PCMTD2, CDCA7, REPS1, LYRM7, GTF2B, ATP6V1G2, SMARCB1, CLK1, UBA2, SNORD36C, HNRNPA1,
RFC4, RSL1D1, TFEB, SNORD59A, CNBP, FAM216A, PRELID3A, USP1, ACADM, SLC4A5, DDX19B, PPP1R2B, ATXN2L, BRICD5, MFHAS1, TBPL1, TNFRSF13C, DIPK1B, WIPF1, THAP5, NIFK, FBXO43, LRP2BP, RPL26, SNHG15,
LOC642361, SNORD10, ARMC10, RBM48, NPIPA2, SIGLEC10, SMARCE1, ZNF407-AS1, RBM45, DENND6B, SNORD34, SNORD59B, PFKFB1, LOC100128361, C4orf33, CDCA4, PALS2, LOC283788, FHIT, LOC100270804, ADO, ABI1, TCEA1, ANKRD13C-DT, MIR4271,
TIMCC, NOTCH4, MIR4800, ESD, SMNDC1, CFAP68, SSBP1, PAN3, ENY2, NUDT16L1, TOMM20, UBE3A, MAN1A1, AKAP8L, MASTL, VPS51, PIGY, SUGT1P3, KRABD4, ZNF529, NOMO3, WHR1, HIGD1B, AP4E1, ATP6V1E2,
NDUFA5, PDXP, ACSF3, ZNF207, MYBPC2, RAB11FIP2, RTRAF, ZDHHC4, SWSAP1, PIGA, SELENOK, ACYP2, EFCAB10, CSRNP1, ZNF765, HSCB, ZNF808, BNIP3L, SIN3A, ZNF738, SHMT2, MTMR1, DLEU2, LOC644794, LRRC37B,
SNRPD1, FAM76A, ZSCAN16-AS1, ATP5MG, DUSP8, NUSAP1, SEC11C, SNX29, CCNG2, TAF5L, LOC100288842, C12orf76, SEPTIN7, TLR9, LOC646762, LSM3, EEF2, E2F1, TATDN1, C6orf120, MATN1, EIF2S2, CABLES1, LOC100508329, FLJ13224,
MIR1204, MIEF1, LINC01128, RFWD3, LOC100507546, ACBD7, RELB, SPEN-AS1, LOC728323, RPL4, CDC23, WDR76, TGIF2, CCDC71L, PPP1R15A, RNASEH1-DT, CELA2B, C2orf42, PQBP1, GATC, SMA4, DDX28, ZNF143, LOC100130219, CIMIP7,
MAPK1IP1L, RB1, RPL41, LAPTM5, KCNJ14, U2AF1, JMY, SMG1P2, RMP64, SH2D3C, HSPA13, MAK, CCNL1, ZNF718, RPS15, GARS1, CTCF, SLC39A8, RPS24, MIR3917, GFI1, ZNF689, ZXDA, SLC10A5, ZBTB14,
POU2F2, ZNF519, ARL8B, CCDC167, TMEM267, INTS12, SAMD13, DUSP22, CPNE2, CCNDBP1, R3HDM1, APH1B, LOC100128164, FTCDNL1, NEIL3, RRN3P3, CHAC1, CHKA, NPIPA5, SLC25A40, CDCP2, PDS5A, MIR922, PTPRCAP, BDH2,
RIOK2, C3orf52, ZNF876P, KLHL23, VHL, NFKBIE, KLF13, BET1, AMMECR1, ZNF775, DELE1, ZNF566, LINC03124, HMGN2, SMAD4, ZNF254, EEF1E1-BLOC1S5, ZNF638-IT1, SNN, RPS21, FBXO11, ICE2, H2AZ2, RTN3, RPL23A,
CYFIP2, RTCA, GAB3, LOC100506551, SPPL3, TRAIP, EIF3IP1, SNORD38B, LOC283588, ZNF140, ZNF561-AS1, PHOSPHO2-KLHL23, ZNF496, SNORA67, RFX7, METTL6, PRKRIP1, ZBED4, C10orf88, PAXIP1-DT, GEMIN2P2, MAGOH, TRAK1, SLC25A32, RIMKLB,
LCT, IL10RB-DT, ZNF24, RAD21-AS1, MDP1, UPF3A, ARID3C, CDC25B, MIR4657, RRM2B, DPH3P1, FBXO31, ZNF317, STX18, ISG20, RAB3IP, AIP, TMEM131L, BGLAP, SYNC, FRG1, LTA4H, H1-10, POLE3, ZBTB1,
HNRNPA1L2, ST3GAL5, MDM4, SRRD, ABRAXAS2, ZKSCAN4, LOC653739, LIPT2, ZNF608, ZNF137P, TAF3, ERVK3-1, MZT2B, ATP5MC2, SLC25A36, SMIM13, LRRC57, GPANK1, ZNF837, GCHFR, RCBTB1, RPL23, UNC119B, YPEL3, ZNF490,
LOC100653247, FBXW7, PIK3AP1, BORCS7-ASMT, KASH5, CDK13, ZC3H7A, AKAP19, LOC100507462, LINC01061, LOC100293704, SLC18A2, RAB3GAP1, RBM8A, PRR29, RHEB, NDUFB5, MT-TL1, SETDB2, RBAK, MIR25, MT-TK, HMGXB4, ZNF101, ABLIM2,
TMEM11, CEP20, CTH, PRR3, ID2, PA2G4P4, ZNF506, DCAF12, ALG10B, ZNF296, CEPT1, COPS5, MGAT2, ZNF391, EID2, CEP19, GTF2IRD1P1, DNAH11, ZFAT-AS1, NIPSNAP2, PRDM4, IKZF2, MYBL2, RAB30, TMEM86A,
MIA2, PCNA, DCAF17, CAMK2D, IP6K1, MTFR2, DERL1, MED28, CDADC1, SYCP3, DGKD, ZMAT3, DUSP2, PTDSS2, RASA4CP, HEATR4, COMMD6, PIM1, E2F8, ZCCHC2, IDI1, RPL37, RTKN2, USPL1, ASB7,
PCBP2, FAM204A, TIGD4, C3orf38, EAPP, SNX15, GALNT1, ZNF821, SLC6A16, POLR3C, VMA22, ST7-AS2, RNF5, BRF2, LINC01431, DNAJC25, IRF2BP2, SLC25A34, GAR1, CD79A, UQCRH, PHF5A, FEM1A, NUDCD2, PROSER1,
XPOT, GRAMD4, INE1, PRIMPOL, RRAGC, EIF3CL, SDHAF1, CASD1, RPS14, MYB, SNHG29, STAB1, ZSCAN21, ZMYM5, THAP9-AS1, ORAI2, GTF2IRD2P1, STARD7, C8orf76, NPIPB3, SLC10A7, FUZ, FNTA, SPOCK2, SNORD52,
LSM7, ZNG1E, MTMR14, LYRM4, PPP1R15B, CCZ1, ZNF184, QTMAN, WEE2-AS1, MT-TP, LOC100630918, TIGD3, BLOC1S6, RNF187, UBE2I, NDUFA11, SPATA24, SDE2, RSRC2, STK17B, CKS2, NFKB1, GLI1, RPS18, MAGEF1,
HSPA14, SLC35A5, LIG4, RSBN1L, TMX4, DTD2, IFNAR2, LOC100630923, PIP4P1, TAF4B, GATAD1, ZNF420, CDC42SE2, RAB43, NHLRC4, DCAF10, SEPTIN1, VOPP1, ARID4A, PLEKHF2, COPS9, SEL1L, KLRG1, NADK, LAT2,
DPH3, CMTM7, LRRC75A, SCARNA9, PER2, FNDC8, TIMM17B, NT5C2, CIBAR1, B3GNT2, ALG9, ZNF678, EXO1, SEPHS1, RPS2, BRAF, C1orf162, AGBL5, SARAF, CNNM3-DT, N4BP2L1, C1orf50, GORASP2, COQ7, NDC80,
PDCD7, USP50, NPFF, LARP7, PTCD1, C19orf73, EZH2, WARS1, TMED5, NDST2, TPRKB, LAMTOR3, LINC01144, UBP1, DDX6, SLC37A1
